Organism: Homo sapiens
Source: ChEA3 tissue library, colon
Content: genes co-expressed with the factor in samples of this tissue

Co-expressed genes (300):
SMIM35, RRN3P2, RPL18P10, AMZ1, RPL23AP1, CACNA2D3, DISC1, SPDYE5, RP11-458D21.5, RP11-848G14.2, DCP1A, ZFP92, PIK3R6, RP11-574E24.3, YTHDF3, PARGP1, RP11-576N17.3, SPECC1L-ADORA2A, RP11-231C14.6, CD101, CASP8AP2, SLC71A3P, LRRC37A15P, PDPK2P, PA2G4P4,
RP11-106M3.2, NFATC3, BMS1P2, CREB1, BMS1P4, RP11-572F4.1, METTL21EP, LINC01347, LY6K, SIGLEC22P, RP11-1305N21.3, HAPSTR1, GPR61, ULK4P2, VPS11, RP11-69H7.2, CEP164P1, CCDC200, CTD-2562G15.2, ADAM20P1, SPDYE1, ZC3H10, RP11-170L3.4, USP3, TRIM17,
CTC-250P20.2, SIGLEC16, AKAP17BP, SERTM2, LINC00674, DLGAP2, RTL1, RP11-74M13.5, KRT73, CD99P1, RP11-100G15.12, GTF2IP12, PZP2P, ZFP90, BPIFB9P, AC007875.2, BMS1P1, MBL1P, OR8T1P, AC004381.8, RP11-403P17.5, MRPS31P5, RPL13P6, MRPS6P2, ANKRD18CP,
HCG27, RP11-495P10.10, CLEC20A, PRIM2, HMGN2P35, FAM238A, CTD-2547E10.6, ANTXRLP1, CR848007.2, TAS2R12P, ST3GAL1P1, ZNF550, XX-FW81066F1.2, RP11-508N22.9, KIF28P, LDHAL6B, RP11-526A4.1, GOLGA8M, SCAMP1, RP11-192I24.1, SMG1P6, SPDYE2B, C5orf67, RP3-465N24.5, NBPF5P,
RFPL1, RP11-23J9.7, PPP1R2P1, AC016582.2, GPR79P, RP11-505K9.4, RP11-690I21.3, HMGN2P38, SMURF2P1, RP11-403I13.9, MGAM2, HSFY2, PGA5, TRGV1, PRSS51, RP11-885B4.2, ZNF705A, RP11-84A14.6, ENPP7P1, OR52H2P, TDH, PTP4A1P6, RPSAP41, ENPP7P2, RP3-511B24.5,
RP11-481L19.3, CTXN2, SPINK7, RP11-403I13.4, DFFBP1, CTD-2313N18.7, OR5BK1P, OR2A1, CTC-295J13.3, RP11-141C7.5, PDZK1P1, CTD-2207L17.1, RP11-727A23.8, BP-2171C21.2, IFITM4P, MOXD2P, DEFB109B, DEFB131A, RP11-157L3.6, RP11-481L19.2, GIMD1, AC005779.2, ENPP7P3, RP13-210D15.4, AP005242.1,
ZNF839P1, RP11-382B18.5, GHRL, HMGB1P35, HMGN2P47, ULK4P1, PFN1P4, DASS-23B5.1, RP13-210D15.9, OR2C3, RP11-369J21.13, TRIM26BP, ENPP7P7, MED28P7, MRPL35P3, CEACAM20, RP11-303G3.6, GLUD1P6, BMS1P7, RP1-172N19.1, ZNF883, CCDC150P1, DEFB109D, RP11-15B24.3, RP11-262H14.11,
AC073135.8, CICP6, PGBD4P3, AC130709.1, PARP4P3, AP002884.2, HCG22, DEFB109A, AC131097.4, FAM25G, PFN1P3, R3HDM2, FAM25BP, RP11-1221G12.2, PABPC1L2A, OR5AH1P, CYP4A26P, KCNK4, RP11-553K23.2, RP11-6B6.3, RBMY2EP, CLDN34, RP11-755J8.1, AC007228.8, AC025263.3,
RP11-98L12.2, GNRHR, AC007283.4, RP11-697N18.3, AC009120.3, RP11-478C6.2, CDH9, CCDC179, SPDYE18, AC010642.2, RP11-574K11.31, NR2E3, RP11-586K12.13, RP11-433C9.3, RP5-937E21.8, SSPOP, RP11-1277A3.2, AC090958.5, BMS1P12, AC144568.4, TMED11P, RP11-402G3.5, OR52V1P, STRIP1, RP11-404P21.9,
RP11-55J15.2, RP5-875O13.6, RP11-50E11.2, UHRF2P1, TRGV8, AL078584.1, FAM25A, GRIFIN, PFN1P6, BMS1P3, RP4-533D7.3, RP11-12A20.11, RP11-474N8.9, UOX, IMPA1P1, FAM27D1, RP11-340E6.1, PPP1R2P2, RP11-64D22.5, BP-2189O9.2, RP11-1396O13.1, RP11-119D9.4, RP11-266K4.1, RP4-614O4.11, ABCB1,
GS1-124K5.8, ERLEC1P1, ACOT6, RP11-23J9.6, OR7E13P, KRT89P, RP11-343C2.9, RP11-353N4.5, SPTLC1P1, ENPP7P4, RPL7P42, NUP210P3, TTC36, RP11-204M4.2, CTC-527H23.1, RP11-15H20.8, AKR1C8, AC055876.1, AC114737.3, RBMY2TP, RP11-214K3.25, RP11-343C2.7, ZNF761, RPL23AP34, AC018804.6,
NIPA2P1, ACKR5, CCPG1, AF011889.5, AC213203.1, COX7BP2, CCDC192, ATE1OSP, RP5-1173I20.1, CPLX3, GABARAPL3, ZNF705EP, RP13-33H18.1, ETDB, RAB40AL, PARG, AL450992.6, OR6E1P, TRAJ53, CTD-2302A16.2, CSNK1A1P1, SLC6A21P, RP11-741G21.1, HMGN2P27, SUZ12P1

Transcription factor: ZNF267 (zinc finger protein 267)
